Creutzfeldt-Jakob Syndrome
Homo sapiens, miEAA, MNDR precursor

microRNAs (12):
- hsa-mir-1184-1
- hsa-mir-451a
- hsa-mir-664a
- hsa-mir-486-1
- hsa-mir-509-1
- hsa-mir-124-3
- hsa-mir-1972-1
- hsa-mir-203a
- hsa-mir-371a
- hsa-mir-151a
- hsa-mir-663a
- hsa-mir-124-2
